IPC-298
Homo sapiens, Harmonizome dataset Sanger Dependency Map Cancer Cell Line Proteomics

cell line derived from Melanoma Tumour (Cell Model Passports, SIDM01059)

Link: https://cellmodelpassports.sanger.ac.uk/passports/SIDM01059
Set type: cell line
Association: gene-cell line associations by differential expression of genes across cell lines
Measurement: protein expression by mass spectrometry

Higher abundance (99):
AFG3L2, AMDHD2, AMPD2, ANKS1A, ASAH1, ATOX1, ATP6V1A, ATP6V1B2, ATP6V1F, ATP6V1G1, ATP6V1H, AUP1, BTNL8, CAND2, CASP1, CBR1, CBR3, CC2D1A, CCDC124, CCDC175, CCDC33, CD109, CDK13, CHD7, CIT,
CLCN3, CLTCL1, CSTB, DNASE2, EEA1, FKBP1A, GIPC1, GOLGA3, GSN, GSTO1, HGS, HK2, HOOK3, HS2ST1, ISLR2, LGALS3, LOC100653005, LOC105371637, LOC105378547, LRRC27, LZTS1, MAN2B1, MAP1S, METTL2B, MICAL1,
MIS18A, MMP27, MUC20, MYO5A, MYO9B, NHSL1, PABPC1L, PCMT1, PEPD, PIK3R2, PIP4K2A, POP1, POSTN, PPP1R12C, PRKAR1A, PYGB, QDPR, RAB27A, RAD23A, RILPL1, RNASEL, RNF185, SCAF1, SDCBP, SKA3,
SMAD3, SMS, SNCA, SNX8, SNX9, SORT1, SPAG9, STX7, STXBP1, SZRD1, TENM3, TIMELESS, TYRP1, UBAP2, UBE2G2, UBL7, URM1, USP19, VAC14, VAT1, VIP, WDR4, XIAP, ZMYM2

Lower abundance (99):
ACOX1 ADAR AHR AJUBA ANK2 AP3M2 ARHGEF17 BAG5 C19orf47 CELF1 CHAC2 CHML CNTNAP1 CORO1B CPSF7 CRABP1 CRACR2B CSTF3 CUL4A CUTC DAP DHX36 DNAJC15 DNTTIP1 DUSP11
EPN2 ERH EXOSC3 FLNB GALT GHITM GNG5 GOSR2 GTF3C2 HEATR5B HERC4 HM13 HSPA12A IFT20 INTS5 ISOC1 ITFG1 JUND KNOP1 LANCL2 LBR LMNB1 LOC101927523 LPIN1 LYN
MED21 MESTP4 MICALL2 MPDZ MRPS21 MSL1 MXRA7 MYL6B NELFB NELFCD NHLRC3 NLGN1 NUS1 PAFAH1B1 PDZD8 PIM1 PKIG PLAG1 PPOX PPP2R5E PPP3CA PRCC PRPF19 RBM8A RUNX1
SCAF11 SF3B3 SLC19A1 SLC25A40 SLC7A3 SNTA1 SP3 SPATA20 SPIN1 SREK1 STAT5A SUPT16H SUPT6H TAF5 TAX1BP3 TM9SF1 TP53I3 URB2 USF1 USP24 USP9X VPS33A XYLT2 ZWILCH
